Relations of Homo sapiens NCKAP5 in MSigDB transcription factor motif sets, through Pathway Commons

NCKAP5 has its expression controlled by CDX2; CEBPA; ESRRA; LEF1; MYOD1; NF1; NFE2L1; NR3C1; REPIN1; RORA; SMAD1; STAT5A; VSX1.